Compound: LY-367,265
Species: Homo sapiens
Database: Probes & Drugs

Targets (23):
- LEF: biochemical pActivity 5.0
- LMNA (lamin A/C): biochemical pActivity 5.35
- PTPN11 (protein tyrosine phosphatase non-receptor type 11): biochemical pActivity 5.45
- GMNN (geminin DNA replication inhibitor): biochemical pActivity 4.85
- HTR2A (5-hydroxytryptamine receptor 2A): biochemical pActivity 9.09
- CYP3A4 (cytochrome P450 family 3 subfamily A member 4): biochemical pActivity 5.3
- THPO (thrombopoietin): biochemical pActivity 5.0
- SLC6A4 (solute carrier family 6 member 4): biochemical pActivity 8.64
- MAPT (microtubule associated protein tau): biochemical pActivity 4.92
- NPSR1 (neuropeptide S receptor 1): biochemical pActivity 4.9
- CYP2D6 (cytochrome P450 family 2 subfamily D member 6 (gene/pseudogene)): biochemical pActivity 6.7
- CYP2C19 (cytochrome P450 family 2 subfamily C member 19): biochemical pActivity 5.2
- CHRM1 (cholinergic receptor muscarinic 1): biochemical pActivity 4.82
- CYP2C9 (cytochrome P450 family 2 subfamily C member 9): biochemical pActivity 4.6
- ALDH1A1 (aldehyde dehydrogenase 1 family member A1): biochemical pActivity 4.6
- CYP1A2 (cytochrome P450 family 1 subfamily A member 2): biochemical pActivity 5.4
- MAPK1 (mitogen-activated protein kinase 1): biochemical pActivity 4.8
- NFO: biochemical pActivity 4.85
- HIF1A (hypoxia inducible factor 1 subunit alpha): biochemical pActivity 4.6
- SCARB1 (scavenger receptor class B member 1): biochemical pActivity 4.06
- KDM4E (lysine demethylase 4E): biochemical pActivity 4.8
- PMP22 (peripheral myelin protein 22): biochemical pActivity 4.07
- ALOX15 (arachidonate 15-lipoxygenase): biochemical pActivity 4.8
